Disease: skin squamous cell carcinoma
Species: Rattus norvegicus
Database: Alliance of Genome Resources disease annotations
Description: A skin carcinoma that has material basis in squamous cells.
Identifier: DOID:3151
Synonyms: cutaneous squamous cell carcinoma; epidermoid skin carcinoma; spinous cell carcinoma; squamous cell carcinoma of skin
Parent terms: is a squamous cell carcinoma; is a skin carcinoma
Child terms with annotated genes: keratoacanthoma (3)
Evidence codes: IEA electronic annotation

Associated genes (4):
- Ctcf (CCCTC-binding factor): implicated via orthology, IEA based on CTCF (Hsa)
- Ddx5 (DEAD-box helicase 5): marker via orthology, IEA based on DDX5 (Hsa)
- Fyn (FYN proto-oncogene, Src family tyrosine kinase): implicated via orthology, IEA based on Fyn (Mmu)
- Knstrn (kinetochore-localized astrin/SPAG5 binding protein): implicated via orthology, IEA based on KNSTRN (Hsa)

Further genes annotated to more specific terms (3):
Nlrp1a, Tgfbr1, Nlrp1b
